Transcription factor: OLIG1 (oligodendrocyte transcription factor 1)
Species: Homo sapiens
Database: ChEA3 tissue library, colon
Content: genes co-expressed with the factor in samples of this tissue

Co-expressed genes (300):
CCR3, ADAM8, C11orf21, OSCAR, FUT7, CORO1A, FGR, S1PR4, PSTPIP1, FGD3, LRRC25, DPEP2, ITGB2, NCF1B, TSPAN32, BIN2, PIK3CD, GPSM3, WAS, NCF2, NFE2, SPI1, NCF1C, LST1, C19orf38,
RGS14, FMNL1, RGS19, MYO1F, PLCB2, ICAM3, RNF166, NFAM1, VSTM1, APBB1IP, ARHGAP30, FRAT1, CLC, SAP25, GLT1D1, CFP, RASGRP4, SELPLG, ARRB2, HCK, GATA1, MNDA, ARHGAP45, ITGAM, PTPN6,
SELL, PRAM1, ALOX5, ARHGAP25, FAM78A, RP11-1094M14.8, SIGLEC5, ABTB1, VSIR, CYTH4, LSP1, NCF1, CLEC12A, RIPOR2, HK3, C16orf54, PTCRA, MYO1G, ATG16L2, RP4-669L17.8, SIRPB1, SLC46A2, ZNF467, ARHGAP9, LILRA2,
FCN1, TMEM71, HRH2, RASGRP2, CDC42SE1, LIMD2, ZDHHC18, R3HDM4, KLRF1, CX3CR1, ARMH1, TBC1D10C, ITGAL, HLA-E, RGS18, RAB37, TRAV8-1, ARHGDIB, GPR25, CMTM2, DOK2, RIN3, SH2D1B, TREML1, CD37,
TRAV14DV4, NRGN, TRAF3IP3, FPR1, FCGR3A, FOLR3, FES, TRAT1, ADGRE5, HLA-C, JAML, THEMIS2, CXCR1, LPAR2, TREML2, P2RY13, LILRA6, TUBB1, ARHGEF1, OR52K3P, ITGB7, LINGO3, PHOSPHO1, TRGC1, GAPT,
STK10, LCK, PILRA, SLC25A37, AGER, ANKRD13D, KCNAB2, GMFG, LTB, TRBV7-9, GP9, FYB1, LILRA1, PARVG, ADGRG3, GZMM, CD300C, CLEC4A, LRRK2, GPR27, PPM1M, IL17RA, RAC2, LILRB3, TRAV21,
TRDC, SIGLEC9, NCF4, TRAV8-4, PPBP, MLC1, CXCR2, VNN2, ARAP1, LCP1, TLR8, SASH3, LRCH4, ITGAX, NOD2, GCA, LY6G6F, ACRBP, TRBV6-6, YPEL3, VAV1, GRAP2, TRAV12-1, CPPED1, ADGRE3,
DEF6, GIMAP7, GIMAP4, DDX11L10, TRBV4-1, FCMR, MOB3A, SIRPB2, RP11-34P13.15, TCF7, DOK3, HCLS1, GIMAP1-GIMAP5, SEMA4D, LLNLF-173C4.1, MAL, FRAT2, RP11-229P13.27, TNFRSF10C, IRF5, LAPTM5, CSTA, CTSW, PRKCB, RASAL3,
SIPA1, HVCN1, TIPE2, CD300A, TRAV12-2, EVI2B, LAT2, CD40LG, CLEC12B, NLRP1, TRBC2, CRIP3, IL2RB, AC018755.18, XKR8, RP11-321E2.5, LILRB2, NLRC4, MAP3K7CL, PADI4, P2RY8, GYPC, OLIG2, CORO7, SUSD3,
CD6, NME8, TRBV30, S1PR5, EVI2A, PIK3R5, ACAP1, PGLYRP1, FAM157A, CD53, S100A9, LAT, IPCEF1, RHOG, ADAMTS7P1, SH2D3C, TRGC2, RASSF5, MMP25, CDKN2D, TMC8, TRBC1, SHKBP1, LLNLF-173C4.2, RARA,
CCM2, HLA-B, CD48, GLIPR2, CD300LB, SNX20, CSF3R, EVL, ROPN1L, ARHGAP4, PRSS57, TRGV10, TMEM121B, AKNA, TRBV19, TRAC, ALPL, HCG4P11, CTD-2545M3.6, ADGRE1, TRBV18, LILRA5, PCP2, ITGA2B, TBX21,
LYL1, CSK, ABCA7, SIGLEC14, SLA, SEPTIN1, CERKL, SLC11A1, EOMES, RP4-576H24.2, FFAR2, SNN, CCR2, LYN, KLRC4-KLRK1, TRBV6-1, HLA-A, NTNG2, TLR5, RP11-564A8.8, COTL1, MATK, SH2B2, FCGR1BP, MTCO3P5
